Transcription factor: ZNF85 (zinc finger protein 85)
Species: Homo sapiens
Database: ChEA3 tissue library, heart
Content: genes co-expressed with the factor in samples of this tissue

Co-expressed genes (300):
ZNF714, ZNF660, NUP155, ARID2, FIRRM, MCM8, LIN54, ZNF43, XRCC2, REST, MPHOSPH9, ZNF708, ZNF124, RBL1, ZNF254, ZNF678, QSER1, BRIP1, ZNF207, ZNF681, ATP6V0A2, ZGRF1, ZNF93, CDK6, ZNF551,
RBM12, ZNF644, CPAP, TOPBP1, UTP20, CENPC, ZNF134, ZNF107, ZNF571, TLK2, NUP50, KIF18A, SUV39H2, NEMP1, ZNF92, NUP153, SENP1, SP1, CSPP1, DTL, ZNF623, LIFR, ZSCAN25, SKA1, RFC3,
ZNF35, DDX18, TIAM2, ANAPC1, CCDC77, ESCO2, STIL, ZNF557, RAD54L2, RAD51AP1, MRPL42, CHEK1, SETD2, ZNF430, HELLS, FLVCR1, RAD51B, POLD3, MCM10, PRIM1, RNFT2, GINS1, ZNF195, NIPBL, ZNF268,
RFC5, GEN1, EZH2, CSE1L, RP11-255H23.2, CBX5, DDIAS, DDX52, ZNF625, LRIG3, TPM3P9, TET1, RFWD3, RANBP17, C4orf46, MASTL, CPSF6, ZNF519, CIT, SLX4IP, MEIOC, ICE2, MMS22L, SMARCAD1, RTTN,
WDR76, PCDH7, TJP1, LRP6, KIF24, PBX1, PDS5B, FANCD2, EBLN2, CIP2A, STRBP, KIF23, KDM6A, BAZ1B, RBM26, RARB, USP51, ZIK1, POU2F1, EMC3-AS1, MAK, MIS18BP1, ZNF451, ZNF695, JMJD1C,
GSTCD, CNOT1, NCAPG, ZBTB34, TET3, ZNF138, PSMD10P1, ZSWIM6, ZNF552, SENP5, CCDC138, POLE, RTKN2, KIF15, ZNF737, ZNF141, ZSCAN12, ANGEL2, FBXO5, RBBP8, KIF20B, SRFBP1, ATAD2B, ZDBF2, NDC1,
BRAP, PROM1, CCDC169, FAM111B, PELI2, CDKAL1, SLC60A2, HAUS6, BNIP3P17, UMPS, CEP95, GPATCH2, TAF1B, PSPC1, ZNF426, ZBTB39, CFAP221, ERCC6L2, CSNK2A2, FAT3, STOX1, BMPR1A, RAD18, CDC6, WAPL,
N4BP2, HSPD1P11, TBC1D31, U2SURP, DNAJB7, MDM4, EXO1, PAXIP1, CASP2, ZKSCAN2, MEX3C, SRD5A1, SMC3, HEATR6, AKAP5, SGPL1, WDR35, UGT1A1, FUBP1, ADAM22, DICER1, CHAF1B, FAM234B, VEZT, NOL9,
MTF2, NUP160, INTS2, ZNF852, SLC35B4, SECISBP2, RFX3, HELB, ARHGAP32, E2F8, DNA2, SIN3A, ASPM, H1-3, TMTC2, KIF4A, ADGRL2, TTI1, SLC16A9, RP11-420K10.1, CCNT2, CKAP5, FGD6, BTF3L4, DYRK2,
TMPO, BACH2, ZNF606, MID1, MTPAP, CEP162, ZMYM1, E2F2, MSL2, PYGO1, RAPGEF6, RRM2, PRR14L, BDP1, ZNF627, DMTF1, SPICE1, TIAM1, CTTNBP2, NUP205, ARHGAP19, SERPINA10, ECT2, PLK4, GCSAML,
NCBP3, PRKDC, ZKSCAN3, ZNF543, TNKS, ZNF614, PWWP2A, GRHL2, CDC7, POLR3B, ZNF776, POMK, PHLPP1, ZMYM4, POLR2D, CTCF, ZNF780A, GPALPP1, PTBP2, ZNF730, GRK3, H3C12, SLC4A8, ERI2, RP11-598P20.3,
RP11-317B17.4, KIAA1958, SPIN4, TRIM36, CEP192, ZNF445, ZNF460, S100PBP, ZNF236, TRIM33, SFPQ, MED13L, SUDS3, HIVEP1, APAF1, SOX5, USP6NL, MIS12, CENPE, WDFY2, FBXW12, KIAA0753, ZBTB8B, H2AC16, SKIL
